Organism: Mus musculus
Source: MSigDB 2026.2.Mm, GO biological process

Members (58):
Idi2, Apob, Mbtps2, Ces1g, Lmf1, Fdps, Paqr3, Cyp7a1, Ephx2, Pex2, Ch25h, Aqp8, Lpcat3, Abcg4, Gpr146, Ces1f, Thrb, Gnb3, Ces1a, Apoe, Akt1, Marchf6, Srebf2, Ces1e, Dgat2,
Fgf1, Insig2, Kpnb1, Mapk1, Chlsn, Acadvl, Prkaca, Dhcr7, Scap, Srebf1, Insig1, Sec14l2, Npy1r, Pck1, Ttc39b, Fmo5, Erlin1, Agt, Dgkq, Serpina12, Stard4, Arv1, Gnai1, Abcg1, Scp2,
Qki, Acadl, Mbtps1, Apoa1, Ldlr, Erlin2, Agtr1b, Agtr1a

Gene list: GOBP_REGULATION_OF_CHOLESTEROL_METABOLIC_PROCESS
regulation of cholesterol metabolic process
Exact source: GO:0090181
